nkx22
Homo sapiens, Harmonizome dataset GeneRIF Biological Term Annotations

Set type: biological term
Association: gene-biological term associations from literature-supported statements describing functions of genes
Measurement: association by literature curation

Genes (18):
MNX1, SOX10, NKX2-1, CAPG, ASCL1, S100A4, SHH, CCND2, NKX2-2, GLI1, MAFA, PTCH1, JUP, PDLIM4, FST, EWSR1, FLI1, MEF2C
